# abnormal hair texture

Organism: Mus musculus
Source: Mouse Genome Informatics, Mammalian Phenotype annotations of single-gene genotypes

irregular or unusual appearance of the structure of the hair

Genes whose perturbation gives this phenotype (32):
- Hephl1 (hephaestin-like 1): Hephl1<cw>/Hephl1<cw> PMID:5911159
- Krt25 (keratin 25): Krt25<Re>/Krt25<Re>; Krt25<Re>/Krt25<+>
- Egfr (epidermal growth factor receptor): Egfr<wa2>/Egfr<wa2> PMID:8125255; Egfr<Wa5>/Egfr<+> PMID:11929848
- Arpc4 (actin related protein 2/3 complex, subunit 4): Arpc4<tm1a(EUCOMM)Wtsi>/Arpc4<+>
- Hoxc13 (homeobox C13): Hoxc13<N>/Hoxc13<+>; Hoxc13<N>/Hoxc13<N> PMID:21020475
- crhx (cryptothrix): crhx/crhx PMID:5556510
- Mpzl3 (myelin protein zero-like 3): Mpzl3<ruf>/Mpzl3<ruf>
- Edaradd (EDAR associated via death domain): Edaradd<cr>/Edaradd<cr> PMID:24539712
- Edar (ectodysplasin-A receptor): Edar<dl>/Edar<dl> PMID:5361555
- Acd (adrenocortical dysplasia): Acd<acd>/Acd<acd>
- Tgm3 (transglutaminase 3, E polypeptide): Tgm3<tm1Sjo>/Tgm3<tm1Sjo> PMID:22496784
- lt (lustrous): lt/lt
- Gata3 (GATA binding protein 3): Gata3<jal>/Gata3<jal> PMID:10439272; Gata3<jal>/Gata3<+>
- exf (exfoliative): exf/exf PMID:131843
- Cers4 (ceramide synthase 4): Cers4<tm1.1Kwi>/Cers4<tm1.1Kwi> PMID:24738593
- Dsp (desmoplakin): Dsp<rul>/Dsp<rul> PMID:25659760
- Rad18 (RAD18 E3 ubiquitin protein ligase): Rad18<tm1a(EUCOMM)Wtsi>/Rad18<tm1a(EUCOMM)Wtsi>
- skc40: skc40/skc40
- Atp7a (ATPase, copper transporting, alpha polypeptide): Atp7a<Mo-to>/Atp7a<+>; Atp7a<Mo-dp2>/Atp7a<+>
- Il2rb (interleukin 2 receptor, beta chain): Il2rb<tm1Mak>/Il2rb<tm1Mak> PMID:7770771
- Tgfa (transforming growth factor alpha): Tgfa<wa1>/Tgfa<wa1>
- Ide (insulin degrading enzyme): Ide<tm1a(EUCOMM)Wtsi>/Ide<tm1a(EUCOMM)Wtsi>
- Eda (ectodysplasin-A): Eda<Ta>/Eda<Ta> PMID:13103353; Eda<Ta>/Y PMID:13103353; Eda<Ta>/Eda<+> PMID:13103353; 9 more
- Gs (greasy): Gs/Y
- Stol: Stol<1Jrt>/Y; Stol<1Jrt>/Stol<1Jrt>
- Al: Al/Al<+>
- Foxq1 (forkhead box Q1): Foxq1<sa-e1>/Foxq1<sa-e1> PMID:11309849
- Sgsh (N-sulfoglucosamine sulfohydrolase (sulfamidase)): Sgsh<mps3a>/Sgsh<mps3a> PMID:10561464
- soc (soft coat): soc/soc
- Dsg4 (desmoglein 4): Dsg4<lah-J>/Dsg4<lah-J> PMID:10839719; Dsg4<lah>/Dsg4<lah> PMID:8752833
- Sgk3 (serum/glucocorticoid regulated kinase 3): Sgk3<fz>/Sgk3<fz> PMID:14779004
- Supt7l (SPT7-like, STAGA complex gamma subunit): Supt7l<tm1a(EUCOMM)Wtsi>/Supt7l<+>

Further genes annotated to more specific terms (46):
Cchcr1, Gena111, ro, Sqstm1, Ncoa3, Efemp1, Tmem79, Fgf7, Inhba, Vegfa, Epg5, Col1a1, crf16, Foxn1, Kmt2a, Pkp3, Prlr, Shby, Ctsl, gro28, Nfkb1, Zdhhc13, seb, Zdhhc21, Cidea,
Krt27, Blff, Ercc2, Rgsc496, Lmna, Krt71, Gsdma3, Padi3, Ids, Prss8, ao, Krt75, Fbln5, Krt76, Liph, Shar, Scd1, Golm1, Krt17, Agpat2, rgsc1887

Identifier: MP:0002074
Synonyms: coat: hair texture defects; hair texture abnormalities
Parent terms: is a abnormal coat appearance
Child terms with annotated genes: coarse hair (9); matted coat (8); brittle hair (10); fuzzy hair (1); rough coat (34); dry hair (1)
